Organism: Drosophila melanogaster
Source: Gene Ontology annotations
Aspect: biological process
Evidence codes: IBA biological aspect of ancestor; IDA direct assay; IEA electronic annotation; IMP mutant phenotype; TAS traceable author statement

Genes annotated directly (35):
- Atpalpha (Na pump alpha subunit): involved in, IMP PMID:12930776
- bou (boudin): involved in, IMP PMID:19502482; IMP PMID:28977027
- CG15312 (uncharacterized protein): involved in, IMP (occurs in FBbt:00007035) PMID:41410003
- CG15449 (uncharacterized protein): involved in, IEA
- CG44325 (uncharacterized protein): involved in, IEA
- CG9628 (uncharacterized protein): involved in, IEA
- cold (coiled): involved in, IMP PMID:20570942; IDA PMID:21423573
- Cont (Contactin): involved in, IMP PMID:16554482; IEA
- crim (crimpled): involved in, IMP PMID:20570942
- crok (crooked): involved in, IMP PMID:20570942
- dlg1 (discs large 1): involved in, TAS PMID:12141438; TAS PMID:12147138
- Galphai (G protein alpha subunit i): involved in, IMP PMID:16213218; IEA
- Galphao (G protein alpha subunit o): involved in, IMP PMID:16213218; IEA
- GckIII (Germinal centre kinase III): involved in, IMP PMID:23763949
- Gli (Gliotactin): involved in, IMP PMID:12782681
- kune (kune-kune): involved in, IMP PMID:20407131; IBA
- l(2)gl (lethal (2) giant larvae): involved in, TAS PMID:12147138
- Lac (Lachesin): involved in, IMP PMID:16682215
- loco (locomotion defects): involved in, IMP PMID:16213218
- Mcr (Macroglobulin complement-related): involved in, IMP PMID:24496625; IMP PMID:24496626
- moody (moody): involved in, IMP PMID:16213218
- Nrg (Neuroglian): involved in, IMP PMID:15459097; IMP PMID:16554482; IEA
- nrv2 (nervana 2): involved in, IMP PMID:12930776
- Nrx-IV (Neurexin IV): involved in, IMP PMID:16554482
- Pak (p21-activated kinase): involved in, IMP PMID:20501591
- pasi1 (pasiflora 1): involved in, IMP PMID:26329602; IBA
- pasi2 (pasiflora 2): involved in, IMP PMID:26329602; IBA
- pck (pickel): involved in, IMP PMID:14536062; IBA
- scrib (scribble): involved in, IMP PMID:15611336
- sinu (sinuous): involved in, IMP PMID:14734539; IBA
- Ssk (Snakeskin): involved in, IMP PMID:22328496; IEA
- Tsf2 (Transferrin 2): involved in, IMP PMID:20935638
- vari (varicose): involved in, IMP PMID:17267446; IMP PMID:18485238
- wol (wollknaeuel): involved in, IMP PMID:21199819
- wun (wunen): involved in, IMP PMID:22675212

Further genes annotated to more specific terms (3):
Tsp2A mesh hoka

GO term: septate junction assembly
The assembly of a septate junction, an intercellular junction found in invertebrate epithelia that is characterized by a ladder like appearance in electron micrographs and thought to provide structural strength and to provide a barrier to diffusion of solutes through the intercellular space.
Identifier: GO:0019991
Parent terms: is a tight junction assembly; part of apical junction assembly
Child terms with annotated genes: smooth septate junction assembly (3)
